Organism: Homo sapiens
Source: Harmonizome dataset GWASdb SNP-Disease Associations
Set type: disease
Association: gene-disease associations by manual GWAS curation
Measurement: genetic association by data aggregation from genome-wide association and other genetic association studies

Genes (11):
- PSMB8 (proteasome 20S subunit beta 8)
- MTMR3 (myotubularin related protein 3)
- TNFSF13 (TNF superfamily member 13)
- CFH (complement factor H)
- MPDU1 (mannose-P-dolichol utilization defect 1)
- HORMAD2 (HORMA domain containing 2)
- ACOXL (acyl-CoA oxidase like)
- IGHMBP2 (immunoglobulin mu DNA binding protein 2)
- BBS9 (Bardet-Biedl syndrome 9)
- HLA-DPB1 (major histocompatibility complex, class II, DP beta 1)
- PIGR (polymeric immunoglobulin receptor)

Gene set: iga glomerulonephritis
A chronic form of glomerulonephritis characterized by deposits of predominantly immunoglobulin A in the mesangial area (glomerular mesangium). Deposits of complement C3 and immunoglobulin G are also often found. Clinical features may progress from asymptomatic hematuria to end-stage kidney disease. (Experimental Factor Ontology, EFO_0004194)
Link: http://jjwanglab.org/gwasdb/gwasdb2/gwasdb2/go_trait/DOID:2986
